Organism: Homo sapiens
Source: DisGeNET, all sources
Class: Finding

Score 0.1 to 0.3 (20):
CAV1 CDKN1A CDKN1B CDKN2B CDKN2C FOS GNAS HPGD INSR MEN1 PMM2 PPARG PRKAR1A SLCO2A1 AIP AGPAT2 BSCL2 CDH23 GPR101 CAVIN1

Disease: Growth hormone excess
UMLS: C0235986
